Set: regulation of vacuole organization (GO:0044088)
Species: Saccharomyces cerevisiae
Database: YeastEnrichr library GO Biological Process 2018
Set type: genes annotated to a Gene Ontology biological process

Genes (21):
- ATG18 (phosphoinositide binding protein ATG18)
- CDC42 (Rho family GTPase CDC42)
- ENO1 (phosphopyruvate hydratase ENO1)
- ENO2 (phosphopyruvate hydratase ENO2)
- ENV7 (putative serine/threonine protein kinase ENV7)
- GYP7 (GTPase-activating protein GYP7)
- IML1 (GTPase-activating protein IML1)
- LEM3 (Lem3p)
- NPR2 (nitrogen permease regulating protein NPR2)
- NPR3 (Npr3p)
- OPT2 (Opt2p)
- PEP3 (tethering complex subunit PEP3)
- PEP5 (tethering complex subunit PEP5)
- RDI1 (Rdi1p)
- RHO1 (Rho family GTPase RHO1)
- RIM21 (Rim21p)
- VAM6 (Vam6p)
- VPS16 (tethering complex subunit VPS16)
- VPS33 (tethering complex ATP-binding subunit VPS33)
- VPS41 (Vps41p)
- YPT7 (Rab family GTPase YPT7)
